THYMIC DP TCELL GT THYMIC PROGENITOR TCELL
Homo sapiens, SignatureDB (Staudt laboratory)

Genes (64):
ACSBG1, ADORA2A, AKIRIN2, ARAP2, ARHGEF7, BCL6, RGCC, IDNK, CALN1, CCR9, CD52, CD8A, CD8B, CELF2, CIB2, COL6A3, CPLX1, DNMBP, EDEM1, EGR1, ELK3, EPB41, EPHX2, EVI2A, FCMR, RFLNB, FRY, IL21R, INSIG2, ISG20, ITPKB, KAT2B, KBTBD11, LBH, LOC284757, CARMIL1, LTB, LYST, MAML2, MGC40069, MITF, MTSS1, NFATC3, TENM1, PCSK5, PLCXD2, RALGPS1, RASD1, RASSF6, RIPK4, RORC, SATB1, SGK1, SKAP1, SLAMF1, SPOCK2, SYTL3, TBC1D19, TCF12, TIAM1, TOX2, TRAJ17, TSC22D3, VOPP1
